Gene set: drug catabolic process (GO:0042737)
Species: Danio rerio
Database: FishEnrichr library GO Biological Process 2018
Set type: genes annotated to a Gene Ontology biological process

Genes (41):
- cyp2aa1 (cytochrome P450, family 2, subfamily AA, polypeptide 1)
- cyp2aa11 (cytochrome P450, family 2, subfamily AA, polypeptide 11)
- cyp2aa12 (cytochrome P450, family 2, subfamily AA, polypeptide 12)
- cyp2aa2 (y cytochrome P450, family 2, subfamily AA, polypeptide 2)
- cyp2aa3 (cytochrome P450, family 2, subfamily AA, polypeptide 3)
- cyp2aa4 (cytochrome P450, family 2, subfamily AA, polypeptide 4)
- cyp2aa7 (cytochrome P450, family 2, subfamily AA, polypeptide 7)
- cyp2aa8 (cytochrome P450, family 2, subfamily AA, polypeptide 8)
- cyp2aa9 (cytochrome P450, family 2, subfamily AA, polypeptide 9)
- cyp2ad2 (cytochrome P450, family 2, subfamily AD, polypeptide 2)
- cyp2ad3 (cytochrome P450, family 2, subfamily AD, polypeptide 3)
- cyp2ad6 (cytochrome P450, family 2, subfamily AD, polypeptide 6)
- cyp2ae1 (cytochrome P450, family 2, subfamily AE, polypeptide 1)
- cyp2j20 (cytochrome P450, family 2, subfamily J, polypeptide 20)
- cyp2k16 (cytochrome P450, family 2, subfamily K, polypeptide16)
- cyp2k17 (cytochrome P450, family 2, subfamily K, polypeptide17)
- cyp2k18 (cytochrome P450, family 2, subfamily K, polypeptide 18)
- cyp2k19 (cytochrome P450, family 2, subfamily k, polypeptide 19)
- cyp2k20 (cytochrome P450, family 2, subfamily k, polypeptide 20)
- cyp2k21 (cytochrome P450, family 2, subfamily k, polypeptide 21)
- cyp2k22 (cytochrome P450, family 2, subfamily K, polypeptide 22)
- cyp2k31 (cytochrome P450, family 2, subfamily k, polypeptide 31)
- cyp2k6 (cytochrome P450, family 2, subfamily K, polypeptide 6)
- cyp2k8 (cytochrome P450, family 2, subfamily K, polypeptide 8)
- cyp2n13 (cytochrome P450, family 2, subfamily N, polypeptide 13)
- cyp2p10 (cytochrome P450, family 2, subfamily P, polypeptide 10)
- cyp2p6 (cytochrome P450, family 2, subfamily P, polypeptide 6)
- cyp2p7 (cytochrome P450, family 2, subfamily P, polypeptide 7)
- cyp2p8 (cytochrome P450, family 2, subfamily P, polypeptide 8)
- cyp2p9 (cytochrome P450, family 2, subfamily P, polypeptide 9)
- cyp2r1 (cytochrome P450 family 2 subfamily R member 1)
- cyp2u1 (cytochrome P450 family 2 subfamily U member 1)
- cyp2v1 (cytochrome P450, family 2, subfamily V, polypeptide 1)
- cyp2x10
- cyp2x12 (cytochrome P450, family 2, subfamily X, polypeptide 12)
- cyp2x6 (cytochrome P450, family 2, subfamily X, polypeptide 6)
- cyp2x7 (cytochrome P450, family 2, subfamily X, polypeptide 7)
- cyp2x8 (cytochrome P450, family 2, subfamily X, polypeptide 8)
- cyp2x9 (cytochrome P450, family 2, subfamily X, polypeptide 9)
- cyp2y3 (cytochrome P450, family 2, subfamily Y, polypeptide 3)
- si:zfos-411a11
